Set: GOCC_INTRACELLULAR_PROTEIN_CONTAINING_COMPLEX
Species: Mus musculus
Database: MSigDB 2026.2.Mm, GO cellular component
Description: intracellular protein-containing complex
Exact source: GO:0140535

Members (1005):
2700062C07Rik Abat Abtb1 Actb Actbl2 Acte1 Actg1 Actl6a Actl6b Adat2 Adat3 Adora1 Adrm1 Adrm1b Ago1 Ago2 Ago3 Ago4 Ahr Ahrr AI597479 Aimp1 Aimp2 Aip Akap14
Akt1s1 Ambra1 Amfr Amn1 Anapc1 Anapc10 Anapc11 Anapc13 Anapc15 Anapc16 Anapc2 Anapc4 Anapc5 Anapc7 Ankib1 Ankrd9 Apc Apc2 Appbp2 Arih1 Arih2 Armc5 Armc8 Arnt Arnt2
Asb1 Asb11 Asb12 Asb14 Asb16 Asb17 Asb18 Asb2 Asb4 Asb7 Asb9 Aspscr1 Atf2 Atg3 Atxn7 Atxn7l3 Aurkaip1 Axin1 Axin2 Babam2 Bag2 Bag3 Bard1 Bcl10 Bcl3
Bcor Bloc1s1 Bloc1s2 Bloc1s3 Bloc1s4 Bloc1s5 Bloc1s6 Bmal1 Bmal2 Bmi1 Borcs5 Borcs6 Borcs7 Borcs8 Brap Brca1 Brca2 Brcc3 Brcc3dc Brd1 Brd8 Brd8dc Brpf1 Brpf3 Btrc
C9orf72 Cacybp Camk1g Camk2a Camk2b Camk2d Camk2g Cand1 Card11 Card14 Card9 Cblc Cbx2 Cbx4 Cbx6 Cbx7 Cbx8 Ccar2 Ccdc120 Ccdc47 Ccdc61 Ccdc68 Ccin Ccnc Ccnf
Ccnh Cct2 Cct3 Cct4 Cct5 Cct6a Cct6b Cct7 Cct8 Ccz1 Cdc16 Cdc20 Cdc20b Cdc23 Cdc26 Cdc27 Cdc37 Cdc37l1 Cdc73 Cdk7 Cdk8 Cdkn1b Cenpf Cep128 Cep164
Cep83 Cep89 Ciao1 Ciao2a Ciao2b Ciao3 Ciapin1 Cks1b Cks2 Clp1 Cnot1 Cnot10 Cnot11 Cnot2 Cnot3 Cnot4 Cnot6 Cnot6l Cnot7 Cnot8 Cnot9 Cntrl Commd1 Cop1 Cpeb3
Crbn Crcp Crebbp Csde1 Csnk1a1 Csnk2a1 Csnk2a2 Csnk2b Ctnnb1 Ctnnbip1 Ctr9 Ctu1 Cul1 Cul2 Cul3 Cul4a Cul4b Cul5 Cul7 Cul9 Cyth2 Dact1 Dars1 Dcaf1 Dcaf10
Dcaf11 Dcaf12 Dcaf12l1 Dcaf12l2 Dcaf13 Dcaf15 Dcaf17 Dcaf4 Dcaf5 Dcaf6 Dcaf7 Dcaf8 Dcaf8l Dclre1c Dctn1 Dcun1d1 Dda1 Ddb1 Ddb2 Ddx1 Depdc5 Det1 Dgcr8 Dgki Dhx9
Dicer1 Dmac2 Dmap1 Dna2 Dnaaf2 Dnajb11 Dnajb2 Dnajc2 Dnajc9 Dock1 Dpm1 Dpm2 Dpm3 Dr1 Drosha Dtl Dtnbp1 Dyrk2 Dzip1 Ect2 Eef1e1 Eif2b1 Eif2b2 Eif2b3 Eif2b4
Eif2b5 Eif4a1 Eif4a2 Eif4e Eif4e1b Eif4e2 Eif4e3 Eif4g1 Eif4g2 Eif4g3 Elac2 Elmo1 Elob Elobl Eloc Elp1 Elp2 Elp3 Elp4 Elp5 Elp6 Eme1 Eme2 Enc1 Eny2
Ep300 Ep400 Epc1 Epc2 Eprs1 Ercc2 Ercc3 Ercc8 Erlec1 Fam8a1 Fam98a Fam98b Fam98c Fasn Fbf1 Fbh1 Fbxl12 Fbxl13 Fbxl14 Fbxl15 Fbxl16 Fbxl17 Fbxl19 Fbxl2 Fbxl20
Fbxl21 Fbxl22 Fbxl3 Fbxl4 Fbxl5 Fbxl6 Fbxl7 Fbxl8 Fbxl9 Fbxo11 Fbxo15 Fbxo17 Fbxo2 Fbxo22 Fbxo24 Fbxo25 Fbxo27 Fbxo3 Fbxo31 Fbxo32 Fbxo39 Fbxo4 Fbxo42 Fbxo44 Fbxo45
Fbxo46 Fbxo48 Fbxo6 Fbxo7 Fbxo8 Fbxo9 Fbxw11 Fbxw4 Fbxw5 Fbxw7 Fbxw8 Fem1a Fem1al Fem1b Fem1c Fnta Fzr1 Gan Gatb Gatc Gch1 Gchfr Gid4 Gid8 Glmn
Gm20517 Gpr37 Gsk3a Gsk3b Gtf2a1 Gtf2a1l Gtf2a2 Gtf2b Gtf2e1 Gtf2e2 Gtf2f1 Gtf2f2 Gtf2h1 Gtf2h2 Gtf2h3 Gtf2h4 Gtf2h5 Hcfc1 Hdac6 Herpud1 Hnrnpu Hps1 Hps3 Hps4 Hps5
Hps6 Hsd17b10 Hsf1 Hsp90aa1 Hsp90ab1 Hspa14 Hspa8 Hspb1 Hspb8 Iars1 Ide Igf2bp1 Ikbkg Ing3 Ing4 Ing5 Ipp Itch Itpr1 Ivns1abp Jade1 Jade2 Jade3 Kansl1 Kansl1l
Kansl2 Kansl3 Kars1 Kat14 Kat2a Kat2b Kat5 Kat6a Kat6b Kat7 Kat8 Katna1 Kbtbd12 Kbtbd13 Kbtbd2 Kbtbd3 Kbtbd6 Kbtbd7 Kbtbd8 Kcmf1 Kctd10 Kctd13 Kctd17 Kctd2 Kctd5
Kdm2b Keap1 Kif23 Kif2a Klhdc1 Klhdc10 Klhdc2 Klhdc3 Klhl1 Klhl10 Klhl11 Klhl12 Klhl13 Klhl15 Klhl17 Klhl18 Klhl2 Klhl20 Klhl21 Klhl22 Klhl23 Klhl24 Klhl25 Klhl26 Klhl28
Klhl29 Klhl3 Klhl30 Klhl32 Klhl35 Klhl36 Klhl38 Klhl4 Klhl40 Klhl41 Klhl42 Klhl6 Klhl7 Klhl8 Klhl9 Kndc1 Kxd1 Lamtor1 Lamtor2 Lamtor3 Lamtor4 Lamtor5 Larp1 Lars1 Las1l
Leo1 Lig4 Lrr1 Lrrc41 Lrrc58 Lrrc75a Lztr1 Mad2l2 Maea Malt1 Map3k7 Mapkap1 Mars1 Mat1a Mat2a Mat2b Mbip Mbtd1 Mcrs1 Mdn1 Meaf6 Med1 Med10 Med11 Med12
Med17 Med18 Med21 Med23 Med24 Med27 Med30 Med31 Med6 Med7 Med8 Megf8 Mgrn1 Mib2 Mir27a Mir28a Mkln1 Mlst8 Mms19 Mnat1 Mon1a Mon1b Morf4l1 Morf4l2 Mrgbp
Msl1 Msl2 Msl3 Msl3l2 Mtor Mus81 Myzap Naa10 Naa11 Naa12 Naa15 Naa16 Naa20 Naa25 Naa30 Naa35 Naa38 Naa50 Ncbp1 Ncbp2 Ncbp3 Nccrp1 Ndor1 Nedd4 Nepro
Neurl2 Nfkb1 Nfkb2 Nfkbia Nhej1 Nin Nol9 Odf2 Ogt Oog1 Oog2 Oog3 Os9 Otud6b Otulin Paf1 Patl1 Paxx Pcgf1 Pcgf2 Pcgf3 Pcgf5 Pcgf6 Pcmtd1 Pdcd6
Pde3b Pef1 Pelp1 Pex10 Pex12 Pex2 Pggt1b Phc1 Phc2 Phc3 Phf20 Phf20l1 Pi4k2a Pigm Pigv Pigx Pih1d2 Plaa Pnkp Pola1 Pola2 Pold1 Pold2 Pold3 Pold4
Pole Pole2 Pole3 Pole4 Polg Polg2 Polr1a Polr1b Polr1c Polr1d Polr1e Polr1f Polr1g Polr1h Polr2a Polr2b Polr2c Polr2d Polr2e Polr2f Polr2g Polr2h Polr2i Polr2j Polr2k
Polr2l Polr2m Polr3a Polr3b Polr3c Polr3d Polr3e Polr3f Polr3g Polr3gl Polr3h Polr3k Polrmt Pomt1 Pomt2 Pop1 Pop4 Pop5 Pop7 Ppp3ca Ppp3cb Ppp3cc Ppp3r1 Ppp3r2 Ppp5c
Pramel1 Pramel11 Pramel12 Pramel13 Pramel14 Pramel15 Pramel16 Pramel18 Pramel19 Pramel20 Pramel21 Pramel22 Pramel23 Pramel24 Pramel25 Pramel26 Pramel28 Pramel29 Pramel30 Pramel31 Pramel32 Pramel33 Pramel35 Pramel38 Pramel40
Pramel41 Pramel42 Pramel43 Pramel44 Pramel45 Pramel46 Pramel47 Pramel5 Pramel51 Pramel53 Pramel7 Prickle1 Prim1 Prim2 Prkaa1 Prkaa2 Prkab1 Prkab2 Prkaca Prkacb Prkag1 Prkag2 Prkag3 Prkar1a Prkar1b
Prkar2a Prkar2b Prkdc Prkn Prkra Prkx Prorp Prr5 Prr5l Psma1 Psma2 Psma3 Psma4 Psma5 Psma6 Psma7 Psma8 Psmb1 Psmb10 Psmb11 Psmb2 Psmb3 Psmb4 Psmb5 Psmb6
Psmb7 Psmb8 Psmb9 Psmc1 Psmc2 Psmc3 Psmc4 Psmc5 Psmc6 Psmd1 Psmd10 Psmd11 Psmd12 Psmd13 Psmd14 Psmd2 Psmd3 Psmd4 Psmd5 Psmd6 Psmd7 Psmd8 Psmd9 Psme1 Psme2
Psme3 Psme4 Psmg1 Psmg2 Psmg3 Psmg4 Ptges3 Qars1 Qrsl1 Rab40b Rab40c Racgap1 Rad18 Rad51 Rad51c Rag1 Ranbp10 Ranbp9 Rap1a Rars1 Rasgrp3 Rbck1 Rbx1 Rchy1 Rev3l
Rgp1 Rhobtb2 Ric1 Rictor Ring1 Rmc1 Rmnd5a Rmnd5b Rmrp Rnaseh2a Rnaseh2b Rnaseh2c Rnf11 Rnf123 Rnf14 Rnf144a Rnf144b Rnf168 Rnf19a Rnf19b Rnf2 Rnf20 Rnf217 Rnf31 Rnf40
Rnf7 Rnf7l Rnf8 Rpap1 Rpap3 Rpl5 Rpp14 Rpp21 Rpp25 Rpp25l Rpp30 Rpp38 Rpp40 Rpph1 Rprl2 Rprl3 Rptor Rtcb Rtf1 Rtraf Ruvbl1 Ruvbl2 Samd11 Samd7 Sclt1
Sdf2 Sdf2l1 Sel1l Sem1 Senp3 Sesn2 Sesn3 Sf3b3 Sf3b5 Sgf29 Sharpin Siah1a Siah1b Skic8 Skp1 Skp2 Slc10a2 Slc38a9 Slx4 Smcr8 Smurf2 Snap25 Snap47 Snapin Socs2
Socs7 Spag1 Spop Spopfm2 Spopfm3 Spopl Spsb1 Spsb2 Spsb3 Spsb4 Stip1 Stk11 Strada Stub1 Stx12 Supt20 Supt3 Supt7l Syncrip Syvn1 Tada1 Tada2a Tada2b Tada3 Taf1
Taf10 Taf11 Taf12 Taf13 Taf2 Taf3 Taf4 Taf4b Taf5 Taf5l Taf6 Taf6l Taf7 Taf7l Taf7l2 Taf8 Taf9 Taf9b Tarbp2 Tbp Tbpl1 Tcea1 Tchp Tcp1 Tdpoz1
Tdpoz2 Tdpoz3 Tdpoz4 Tdpoz5 Tdpoz8 Tert Tex10 Tifa Tmem183a Tnfaip1 Tnks1bp1 Tob1 Topors Traf2 Traf6 Traf7 Trappc1 Trappc10 Trappc11 Trappc12 Trappc13 Trappc14 Trappc2 Trappc2l Trappc3
Trappc3l Trappc4 Trappc5 Trappc6a Trappc6b Trappc8 Trappc9 Trim21 Trim27 Trim63 Trmt10c Trpc4ap Trrap Tsc1 Tsen15 Tsen2 Tsen34 Tsen54 Tsn Tsnax Tti1 Tuft1 Ubac1 Ube2a Ube2b
Ube2c Ube2e1 Ube2j1 Ube2j2 Ube2n Ube2s Ube2v1 Ube2v2 Ube3d Ube4a Ube4b Ubqln4 Ubr1 Ubr2 Ubr3 Ubr4 Uchl5 Usp22 Usp25 Usp47 Usp7 Vcp Vcpkmt Vhl Vps72
Washc1 Washc4 Wdr18 Wdr26 Wdr41 Wdr5 Wdr77 Wdr83os Wdtc1 Xrcc4 Xrcc5 Xrcc6 Ybx1 Yeats2 Yeats4 Ypel5 Zbtb8os Zer1 Zfand2a Zfand2b Zfp326 Zfp36 Znfx1 Zswim4 Zswim5
Zswim6 Zswim8 Zyg11a Zyg11b Zzz3
